# succinate dehydrogenase (quinone) activity

Organism: Escherichia coli K-12
Source: Gene Ontology annotations
Aspect: molecular function
Evidence codes: EXP inferred from experiment; IBA biological aspect of ancestor; IEA electronic annotation; IMP mutant phenotype; NAS non-traceable author statement

Catalysis of the reaction: a quinone + succinate = a quinol + fumarate.

Genes annotated directly (5):
- frdB (fumarate reductase): enables, EXP PMID:11850430; IEA
- sdhB (succinate:quinone oxidoreductase,): enables, IEA
- sdhA (succinate:quinone oxidoreductase, FAD binding protein): contributes to, IBA | enables, IEA
- sdhC (succinate:quinone oxidoreductase, membrane protein SdhC): enables, IMP PMID:9822661
- frdA (fumarate reductase flavoprotein subunit): enables, EXP PMID:11850430; IEA

Complexes and other annotated entities (1):
- Respiratory chain complex II: enables, NAS PMID:12560550

Identifier: GO:0008177
Parent terms: is a succinate dehydrogenase activity; is a oxidoreductase activity, acting on the CH-CH group of donors, quinone or related compound as acceptor
